# positive regulation of transcription elongation by RNA polymerase II

Organism: Drosophila melanogaster
Source: Gene Ontology annotations
Aspect: biological process
Evidence codes: IBA biological aspect of ancestor; IDA direct assay; IEA electronic annotation; IMP mutant phenotype; NAS non-traceable author statement

Any process that activates or increases the frequency, rate or extent of transcription elongation, the extension of an RNA molecule after transcription initiation and promoter clearance by the addition of ribonucleotides, catalyzed by RNA polymerase II.

Genes annotated directly (20):
- ash2 (absent, small, or homeotic discs 2): involved in, NAS PMID:21875999
- Cdk12 (Cyclin-dependent kinase 12): involved in, IDA PMID:20952539; IBA
- Cdk9 (Cyclin-dependent kinase 9): involved in, IDA PMID:9593731
- Cf2 (Chorion factor 2): involved in, IDA PMID:18160709
- CG6220 (uncharacterized protein): involved in, IBA
- CycK (Cyclin K): involved in, IDA PMID:20952539
- CycT (Cyclin T): involved in, IDA PMID:9593731
- Dpy-30L1 (Dpy-30-like 1): involved in, NAS PMID:21875999
- fs(1)h (female sterile (1) homeotic): involved in, IMP PMID:32382029
- Hand (hand): involved in, IDA PMID:16467358
- Hcf (Host cell factor): involved in, NAS PMID:21875999
- hyx (hyrax): involved in, IBA
- Mef2 (Myocyte enhancer factor 2): involved in, IDA PMID:18160709
- Mnn1 (Menin 1): involved in, NAS PMID:21875999
- Rbbp5 (Retinoblastoma binding protein 5): involved in, NAS PMID:21875999
- Sbf (SET domain binding factor): involved in, IDA PMID:17174895; IMP PMID:17174895
- Su(Tpl) (Suppressor of Triplolethal): involved in, IDA PMID:11689450; IBA
- TfIIFalpha (Transcription factor IIFalpha): involved in, IEA
- trx (trithorax): involved in, IDA PMID:17174895; IMP PMID:17174895; NAS PMID:21875999
- wds (will die slowly): involved in, NAS PMID:21875999

Complexes and other annotated entities (2):
- Cyclin K-CDK12 complex: involved in, IDA PMID:20952539
- Histone-lysine N-methyltransferase TRX complex: involved in, NAS PMID:21875999

Identifier: GO:0032968
Synonyms: positive regulation of RNA elongation from RNA polymerase II promoter; positive regulation of transcription elongation from RNA polymerase II promoter
Parent terms: is a positive regulation of DNA-templated transcription, elongation; is a regulation of transcription elongation by RNA polymerase II; is a positive regulation of transcription by RNA polymerase II
Regulates: positively regulates transcription elongation by RNA polymerase II
